# 11-deoxycorticosterone reductase activity

Organism: Escherichia coli K-12
Source: Gene Ontology annotations
Aspect: molecular function
Evidence codes: EXP inferred from experiment; IEA electronic annotation

Catalysis of the reaction: 11-deoxycorticosterone + NADH + H+ = 4-pregnen-20,21-diol-3-one + NAD.

Genes annotated directly (1):
- kduD (2-keto-3-deoxy-D-gluconate dehydrogenase): enables, EXP PMID:24509771; IEA

Identifier: GO:0102635
Parent terms: is a oxidoreductase activity, acting on the CH-OH group of donors, NAD or NADP as acceptor
